Organism: Homo sapiens
Source: Enrichr library Azimuth 2023
Set type: marker genes of a cell type
Resource: https://azimuth.hubmapconsortium.org/

Genes (9):
GZMA CD8A IL7R ITGA1 GIMAP7 SAMD3 GPR171 GZMK CD8B

Gene set: Tonsil-L2-CM CD8 T
